Disease: cerebellar ataxia-hypogonadism syndrome
Species: Homo sapiens
Database: GenCC gene-disease validity submissions
Identifier: MONDO:0008935

Genes (2):
- RNF216 (ring finger protein 216): moderate (autosomal recessive, Ambry Genetics); strong (autosomal recessive, Genomics England PanelApp); strong (autosomal recessive, Labcorp Genetics (formerly Invitae)) PMID:23656588 PMID:24108619; supportive (autosomal recessive, Orphanet) PMID:23656588; 1 more
- PNPLA6 (patatin like domain 6, lysophospholipase): supportive (autosomal recessive, Orphanet) PMID:24355708
